GO term: response to pheromone
Species: Mus musculus
Database: Gene Ontology annotations
Description: Any process that results in a change in state or activity of a cell or an organism (in terms of movement, secretion, enzyme production, gene expression, etc.) as a result of a pheromone stimulus.
Identifier: GO:0019236
Synonyms: pheromone response
Parent terms: is a response to chemical
Child terms with annotated genes: cellular response to pheromone (1)
Aspect: biological process
Evidence codes: IEA electronic annotation; IMP mutant phenotype; ISS sequence or structural similarity

Genes annotated directly (84):
- Gpr180 (G protein-coupled receptor 180): involved in, IEA
- Tmem145 (transmembrane protein 145): involved in, IEA
- Trpc2 (transient receptor potential cation channel, subfamily C, member 2): acts upstream of or within, IMP PMID:11823606; IMP PMID:11972034; IMP PMID:24089208
- Vmn1r16 (vomeronasal 1 receptor 16): acts upstream of or within, ISS PMID:11802169
- Vmn1r17 (vomeronasal 1 receptor 17): acts upstream of or within, ISS PMID:11802169
- Vmn1r18 (vomeronasal 1 receptor 18): acts upstream of or within, ISS PMID:11802169
- Vmn1r185 (vomeronasal 1 receptor 185): acts upstream of or within, ISS PMID:11802169
- Vmn1r188 (vomeronasal 1 receptor 188): acts upstream of or within, ISS PMID:11802169
- Vmn1r189 (vomeronasal 1 receptor 189): acts upstream of or within, ISS PMID:11802169
- Vmn1r19 (vomeronasal 1 receptor 19): acts upstream of or within, ISS PMID:11802169
- Vmn1r191 (vomeronasal 1 receptor 191): acts upstream of or within, ISS PMID:11802169
- Vmn1r192 (vomeronasal 1 receptor 192): acts upstream of or within, ISS PMID:11802169
- Vmn1r193 (vomeronasal 1 receptor 193): acts upstream of or within, ISS PMID:11802169
- Vmn1r195 (vomeronasal 1 receptor 195): acts upstream of or within, ISS PMID:11802169
- Vmn1r196 (vomeronasal 1 receptor 196): acts upstream of or within, ISS PMID:11802169
- Vmn1r197 (vomeronasal 1 receptor 197): acts upstream of or within, ISS PMID:11802169
- Vmn1r198 (vomeronasal 1 receptor 198): acts upstream of or within, ISS PMID:11802169
- Vmn1r199 (vomeronasal 1 receptor 199): acts upstream of or within, ISS PMID:11802169
- Vmn1r200 (vomeronasal 1 receptor 200): acts upstream of or within, ISS PMID:11802169
- Vmn1r201 (vomeronasal 1 receptor 201): acts upstream of or within, ISS PMID:11802169
- Vmn1r202 (vomeronasal 1 receptor 202): acts upstream of or within, ISS PMID:11802169
- Vmn1r203 (vomeronasal 1 receptor 203): acts upstream of or within, ISS PMID:11802169
- Vmn1r205 (vomeronasal 1 receptor 205): acts upstream of or within, ISS PMID:11802169
- Vmn1r206 (vomeronasal 1 receptor 206): acts upstream of or within, ISS PMID:11802169
- Vmn1r208 (vomeronasal 1 receptor 208): acts upstream of or within, ISS PMID:11802169
- Vmn1r21 (vomeronasal 1 receptor 21): acts upstream of or within, ISS PMID:11802169
- Vmn1r210 (vomeronasal 1 receptor 210): acts upstream of or within, ISS PMID:11802169
- Vmn1r211 (vomeronasal 1 receptor 211): acts upstream of or within, ISS PMID:11802169
- Vmn1r212 (vomeronasal 1 receptor 212): acts upstream of or within, ISS PMID:11802169
- Vmn1r213 (vomeronasal 1 receptor 213): acts upstream of or within, ISS PMID:11802169
- Vmn1r214 (vomeronasal 1 receptor 214): acts upstream of or within, ISS PMID:11802169
- Vmn1r215 (vomeronasal 1 receptor 215): acts upstream of or within, ISS PMID:11802169
- Vmn1r217 (vomeronasal 1 receptor 217): acts upstream of or within, ISS PMID:11802169
- Vmn1r218 (vomeronasal 1 receptor 218): acts upstream of or within, ISS PMID:11802169
- Vmn1r219 (vomeronasal 1 receptor 219): acts upstream of or within, ISS PMID:11802169
- Vmn1r22 (vomeronasal 1 receptor 22): acts upstream of or within, ISS PMID:11802169
- Vmn1r220 (vomeronasal 1 receptor 220): acts upstream of or within, ISS PMID:11802169
- Vmn1r222 (vomeronasal 1 receptor 222): acts upstream of or within, ISS PMID:11802169
- Vmn1r225 (vomeronasal 1 receptor 225): acts upstream of or within, ISS PMID:11802169
- Vmn1r226 (vomeronasal 1 receptor 226): acts upstream of or within, ISS PMID:11802169
- Vmn1r227 (vomeronasal 1 receptor 227): acts upstream of or within, ISS PMID:11802169
- Vmn1r228 (vomeronasal 1 receptor 228): acts upstream of or within, ISS PMID:11802169
- Vmn1r229 (vomeronasal 1 receptor 229): acts upstream of or within, ISS PMID:11802169
- Vmn1r23 (vomeronasal 1 receptor 23): acts upstream of or within, ISS PMID:11802169
- Vmn1r230 (vomeronasal 1 receptor 230): acts upstream of or within, ISS PMID:11802169
- Vmn1r231 (vomeronasal 1 receptor 231): acts upstream of or within, ISS PMID:11802169
- Vmn1r232 (vomeronasal 1 receptor 232): acts upstream of or within, ISS PMID:11802169
- Vmn1r233 (vomeronasal 1 receptor 233): acts upstream of or within, ISS PMID:11802169
- Vmn1r234 (vomeronasal 1 receptor 234): acts upstream of or within, ISS PMID:11802169
- Vmn1r235 (vomeronasal 1 receptor 235): acts upstream of or within, ISS PMID:11802169
- Vmn1r236 (vomeronasal 1 receptor 236): acts upstream of or within, ISS PMID:11802169
- Vmn1r237 (vomeronasal 1 receptor 237): acts upstream of or within, ISS PMID:11802169
- Vmn1r24 (vomeronasal 1 receptor 24): acts upstream of or within, ISS PMID:11802169
- Vmn1r26 (vomeronasal 1 receptor 26): acts upstream of or within, ISS PMID:11802169
- Vmn1r27 (vomeronasal 1 receptor 27): acts upstream of or within, ISS PMID:11802169
- Vmn1r28 (vomeronasal 1 receptor 28): acts upstream of or within, ISS PMID:11802169
- Vmn1r30 (vomeronasal 1 receptor 30): acts upstream of or within, ISS PMID:11802169
- Vmn1r32 (vomeronasal 1 receptor 32): acts upstream of or within, ISS PMID:11802169
- Vmn1r33 (vomeronasal 1 receptor 33): acts upstream of or within, ISS PMID:11802169
- Vmn1r35 (vomeronasal 1 receptor 35): acts upstream of or within, ISS PMID:11802169
- Vmn1r36 (vomeronasal 1 receptor 36): acts upstream of or within, ISS PMID:11802169
- Vmn1r37 (vomeronasal 1 receptor 37): acts upstream of or within, ISS PMID:11802169
- Vmn1r38 (vomeronasal 1 receptor 38): acts upstream of or within, ISS PMID:11802169
- Vmn1r4 (vomeronasal 1 receptor 4): acts upstream of or within, ISS PMID:11802169
- Vmn1r5 (vomeronasal 1 receptor 5): acts upstream of or within, ISS PMID:11802169
- Vmn1r6 (vomeronasal 1 receptor 6): acts upstream of or within, ISS PMID:11802169
- Vmn1r66 (vomeronasal 1 receptor 66): acts upstream of or within, ISS PMID:11802169
- Vmn1r67 (vomeronasal 1 receptor 67): acts upstream of or within, ISS PMID:11802169
- Vmn1r7 (vomeronasal 1 receptor 7): acts upstream of or within, ISS PMID:11802169
- Vmn1r70 (vomeronasal 1 receptor 70): acts upstream of or within, ISS PMID:11802169
- Vmn1r73 (vomeronasal 1 receptor 73): acts upstream of or within, ISS PMID:11802169
- Vmn1r74 (vomeronasal 1 receptor 74): acts upstream of or within, ISS PMID:11802169
- Vmn1r75 (vomeronasal 1 receptor 75): acts upstream of or within, ISS PMID:11802169
- Vmn1r76 (vomeronasal 1 receptor 76): acts upstream of or within, ISS PMID:11802169
- Vmn1r78 (vomeronasal 1 receptor 78): acts upstream of or within, ISS PMID:11802169
- Vmn1r8 (vomeronasal 1 receptor 8): acts upstream of or within, ISS PMID:11802169
- Vmn1r80 (vomeronasal 1 receptor 80): acts upstream of or within, ISS PMID:11802169
- Vmn1r81 (vomeronasal 1 receptor 81): acts upstream of or within, ISS PMID:11802169
- Vmn1r82 (vomeronasal 1 receptor 82): acts upstream of or within, ISS PMID:11802169
- Vmn1r83 (vomeronasal 1 receptor 83): acts upstream of or within, ISS PMID:11802169
- Vmn1r84 (vomeronasal 1 receptor 84): acts upstream of or within, ISS PMID:11802169
- Vmn1r87 (vomeronasal 1 receptor 87): acts upstream of or within, ISS PMID:11802169
- Vmn1r89 (vomeronasal 1 receptor 89): acts upstream of or within, ISS PMID:11802169
- Vmn1r9 (vomeronasal 1 receptor 9): acts upstream of or within, ISS PMID:11802169

Further genes annotated to more specific terms (1):
Gng8
